# PRKCZ

Organism: Homo sapiens
Source: miEAA, NPInter mature

microRNAs (6):
hsa-miR-1202, hsa-miR-1226-3p, hsa-miR-219a-1-3p, hsa-miR-517-5p, hsa-miR-517c-3p, hsa-miR-665
